Set: intracellular signaling cassette
Species: Homo sapiens
Database: Harmonizome dataset GO Biological Process Annotations 2025
Link: http://amigo.geneontology.org/amigo/term/GO:0141124
Set type: biological process
Association: gene-biological process associations from curated gene annotations
Measurement: association by literature curation

Genes (355):
MAP3K19, ATG14, ARFIP2, FGF13, GUCY1A1, NPPB, MAP2K6, IGF1R, ACKR2, SCG2, WWTR1, ARHGAP18, SMAD1, NMUR1, EIF2AK3, REL, PIK3R1, BIRC2, CCR9, PIAS2, P2RY12, FOS, HSF1, DDAH1, MYO16,
ARL3, FPR2, MCTP2, ARHGAP12, MAP4K4, PLCD4, FOSL1, HTR2C, SHANK3, PLVAP, ARHGAP27, RCAN2, P2RX7, TIAM2, SMAD9, SBK2, NLRC3, HIPK2, SMAD6, XCR1, MAP3K14, CITED1, PDE2A, FGFR1, DIRAS3,
MAP2K1, RBPMS, CHRM3, GDNF, SPHK1, PLCG1, PDE7A, ZFP36, LRRK2, QRICH1, TRADD, TLR8, CNOT6, DELE1, ZDHHC9, PLCG2, CREB1, BCL3, PKN1, EDNRB, ERBB3, CCR5, ARHGAP9, RASGRP3, FCGR3B,
RCE1, BTK, RIT2, PPP1R9A, SIAH2, CD160, MAP3K11, TBK1, DEFB124, IRS1, TAOK3, EIF2AK1, MAP2K4, PDE6B, HRAS, TANK, TRIM8, ERBB2, BRAF, CREBZF, NFKB2, FGFR3, STUB1, MAP3K3, RELB,
ZFP36L1, MINDY4, RAB38, PDPK1, RILPL1, ARHGAP31, ARHGAP1, GNA15, RRAGC, DGKH, PDE1A, RCAN1, TLR9, SLC7A8, ATF4, EDN1, C3AR1, MAPKAPK2, PDE4C, POU4F2, PLCE1, PRG2, ZMIZ1, MAPK7, PIK3C2G,
RIN2, SPNS1, MCTP1, ARHGAP33, ARHGEF18, MAPK12, CXCR3, CEBPG, TNIK, NANOS2, C1QBP, PDE8B, MAFB, FPR1, NFE2L3, NYAP2, CXCR6, IRAK1, USP17L2, ACKR4, SAMD14, CCR7, PPP1CC, CGAS, CCR1,
BTRC, LACRT, RELA, REPS1, PDE4A, GUCY1B1, DUSP6, PPAN-P2RY11, JUN, PIK3R5, DUSP7, SMAD3, CXCR5, DDIT3, RNASEH2A, ZMIZ2, PIK3R3, CAMKK2, PDE6C, RIPK2, PTPN6, IKBKB, RRAD, SMAD7, AMFR,
RNASE3, PABPN1, TRAF6, PPP5C, RUNDC3A, MAP3K7, DUSP9, MAP3K20, XBP1, PTEN, CXCL8, CHUK, MAP2K2, PIK3C2B, CAP1, PDE3A, ARHGAP8, NYAP1, RYR2, MAF, KSR2, BIRC3, PLA2G4B, AGTR1, RAPGEF5,
TNFSF11, EGFR, NCALD, NFKB1, C6orf89, MEF2C, NUDT4, MAP2K3, ARHGAP15, DEFB1, ABR, PTPN3, PRKCSH, NRTN, P2RX4, DUSP5, MOCOS, CXCR2, RBX1, NF1, PDE4D, CCR2, TAB1, TAB2, BATF2,
RAB18, MAP3K8, PIK3CA, STAT3, MAP2K5, TREML1, VAV1, POMC, CEBPB, CCR8, PDE11A, BATF, TLR7, PIK3CB, CX3CR1, ACKR3, MAPK8IP2, LRP2, NFE2, TIAM1, PIK3R2, PIK3CG, PRKCA, PLCD1, PLEKHA1,
SMAD2, CEBPA, HTR2B, CCDC88A, RAPGEF2, YWHAE, CCL3, MKRN2, VAV3, PDE5A, MYC, PDE4B, RHEB, CCR3, RCAN3, ARAF, VAV2, TRPM4, CHORDC1, TMPRSS4, IRAK2, IL31RA, MEN1, HACD3, PDE1C,
CLSTN1, RASL10A, TPCN2, EP300, CEBPD, PDE7B, CCRL2, NDNF, MINK1, CD36, RHEBL1, PDE1B, RGS19, CREB3L4, NANOS1, ARHGAP32, PDE9A, PDE10A, TAB3, TNK2, PDE6A, PDE8A, MAPK1, BATF3, TYRO3,
RUNX2, PLD2, NUCB2, MAP3K4, RAB6C, FKBP1B, GATA3, PTGDR2, BCR, ADAM17, CCR6, PIK3R4, CARD11, CCDC88C, KRIT1, NRAS, OMA1, APP, IKBKG, MAP3K5, PPP1CB, PPP1R9B, NPPA, IRAK1BP1, ADAM8,
NANOS3, PDE3B, SMAD5, EDNRA, AKT1, ARHGAP30, NFKBIA, RERG, GUCY1A2, RNASE1, CEBPE, IRAG1, OPRL1, CCL20, SELE, SMAD4, NUCB1, MCU, CXCR1, GAB2, TSC2, PTPN7, MAGI2, MAPK3, MEF2A,
CXCR4, PIK3C2A, NFE2L2, MYO18A, CREBBP
